Organism: Caenorhabditis elegans
Source: WormEnrichr library GO Biological Process GeneRIF Predicted zscore
Set type: genes predicted for the term from their co-expression with genes already linked to it

Genes (200):
stn-1, Y67D8C.9, unc-115, zag-1, scpl-3, F59B2.9, marc-4, syd-1, bbs-1, pqn-73, mks-5, nhr-56, Y67A10A.7, calf-1, C14A11.2, syd-2, F32D1.3, unc-3, unc-24, ric-19, F07A5.4, ric-3, egl-30, dip-2, F59B10.2,
bbs-4, ifta-2, ccep-290, F28E10.1, mapk-15, fmi-1, syg-1, chts-1, nab-1, pac-1, dyf-18, cdh-9, gei-13, ceh-22, che-11, unc-6, zig-8, F26F12.3, lrch-1, T20F5.4, lgc-20, lad-2, rga-2, wrk-1, Y73F8A.5,
aff-1, kel-1, insc-1, fhod-1, tbc-7, F53G12.4, lron-13, F11D5.1, daf-19, lntl-1, Y102A11A.9, bbs-8, nhr-194, che-3, ZC487.1, ift-139, sym-2, jbts-14, dyf-6, ark-1, pros-1, mig-17, ZK1010.8, prkl-1, Y64G10A.7,
rrc-1, wdr-60, mab-20, gogo-1, C35E7.4, T28D6.4, C29H12.6, F57A8.1, vab-3, F52G3.1, rin-1, W06F12.2, F59F5.7, agr-1, arl-3, ldb-1, unc-129, ttbk-7, ppm-1.H, abch-1, del-2, bbs-2, twk-11, ptp-3, dma-1,
mks-3, che-13, C56G2.4, bbs-9, unc-38, exc-7, sad-1, unc-14, ccb-1, jkk-1, osg-1, osm-5, cutl-26, mks-6, gcy-23, unc-73, rig-5, zchc-1A, egl-46, plx-2, jmjd-3.1, syd-9, ift-74, iglr-3, ceh-34,
fmil-1, C03C10.5, C08G9.2, slo-1, ifa-3, sol-2, ast-1, ZK822.1, K09F5.6, osm-6, stn-2, F20D6.10, F13H10.5, smp-1, cutl-24, ift-20, F59B2.8, Y57G11C.22, nep-16, che-2, F13E9.11, ptr-5, E02H9.6, ncam-1, set-19,
gcy-8, unc-86, B0198.3, syg-2, cank-26, cdh-8, ceh-6, F48E3.9, nlr-1, W03G11.4, ZK287.1, sfrp-1, rhgf-2, bug-1, osm-12, R05G9R.1, ZK813.5, mam-5, dep-1, bbs-5, ddr-1, F42C5.9, acy-1, lin-10, Y43F8C.3,
ddr-2, twk-31, dyf-1, F14B4.1, dyf-19, grdn-1, glr-8, col-121, bkip-1, F47G4.4, twf-2, daf-10, F52B10.3, lim-4, atgp-1, nphp-1, F45E1.1, C30G12.1, toca-1, R07E5.17, dyf-13, F07C6.4, rgs-1, K07E8.6, inpp-1

Gene set: regulation of cilium assembly (GO:1902017)
